Organism: Caenorhabditis elegans
Source: WormBase phenotype annotations

Genes whose perturbation gives this phenotype (3):
- ceh-17 (Homeobox protein ceh-17): (allele) WBPaper00050847
- ceh-24 (Homeobox protein ceh-24): (allele) WBPaper00050847
- egl-30 (Guanine nucleotide-binding protein subunit alpha): (allele) WBPaper00050847

Further genes annotated to more specific terms (2):
mau-4, vab-8

Phenotype: body axis behavior variant
Variations in the specific actions or reactions of one of the longitudinal axes of the extended body of the worm in response to external or internal stimuli compared to that observed in control animals (Wormatlas).
Identifier: WBPhenotype:0000795
Parent terms: is a organism region behavior variant
Child terms with annotated genes: posterior body behavior variant (2)
